Organism: Homo sapiens
Source: Enrichr library Azimuth 2023
Set type: marker genes of a cell type
Resource: https://azimuth.hubmapconsortium.org/

Genes (9):
CCR7 CD8A CRTAM LEF1 LINC02446 NOSIP OXNAD1 RGS10 S100B

Gene set: PBMC-L2-CD8+ Naive T
